# CDX2 (caudal type homeobox 2) (part 1 of 6)

Organism: Homo sapiens
Source: GTRD 20.06
Method: at least one ChIP-seq meta-cluster of the factor in the promoter, -1000 to +100 bp from the transcription start site

Bound genes (15750):
A1CF, A2M-AS1, A2ML1, AAAS, AADAC, AADACP1, AADAT, AAGAB, AAMDC, AAMP, AANAT, AAR2, AARS1, AARS2, AARSD1, AASDH, AASDHPPT, AASS, AATF, ABCA10, ABCA11P, ABCA13, ABCA15P, ABCA17P, ABCA2,
ABCA3, ABCA4, ABCA5, ABCA6, ABCA7, ABCA8, ABCA9, ABCB10, ABCB4, ABCB6, ABCB7, ABCB8, ABCB9, ABCC10, ABCC11, ABCC13, ABCC2, ABCC3, ABCC4, ABCC5, ABCC5-AS1, ABCC8, ABCD3, ABCE1, ABCF1,
ABCF2, ABCF2P1, ABCF3, ABCG1, ABCG2, ABHD10, ABHD11, ABHD12, ABHD13, ABHD14A, ABHD14A-ACY1, ABHD14B, ABHD16A, ABHD17B, ABHD17C, ABHD18, ABHD2, ABHD3, ABHD4, ABHD5, ABHD6, ABHD8, ABI1, ABI2, ABI3,
ABI3BP, ABITRAM, ABL1, ABLIM1, ABLIM2, ABR, ABRAXAS1, ABRAXAS2, ABT1, ABTB1, AC000372.1, AC001226.1, AC002310.2, AC002310.4, AC002470.1, AC003102.1, AC003659.1, AC003991.1, AC004023.1, AC004053.1, AC004063.1, AC004069.1, AC004080.4, AC004147.3, AC004160.1,
AC004241.4, AC004471.1, AC004477.3, AC004494.1, AC004706.1, AC004771.3, AC004803.1, AC004817.3, AC004825.2, AC004832.4, AC004839.2, AC004870.2, AC004870.4, AC004895.1, AC004908.2, AC004943.3, AC004975.2, AC005009.1, AC005154.4, AC005224.1, AC005229.4, AC005256.1, AC005280.1, AC005323.1, AC005324.5,
AC005332.4, AC005355.1, AC005381.1, AC005486.1, AC005520.5, AC005523.1, AC005540.1, AC005614.1, AC005696.1, AC005726.3, AC005726.5, AC005785.1, AC005786.2, AC005828.4, AC005901.1, AC005908.2, AC005920.1, AC005921.2, AC006076.1, AC006111.1, AC006238.1, AC006262.3, AC006296.2, AC006299.1, AC006441.3,
AC006449.6, AC006458.1, AC006460.1, AC006483.2, AC006974.1, AC007029.1, AC007099.2, AC007179.1, AC007216.2, AC007278.1, AC007383.3, AC007403.1, AC007405.3, AC007493.2, AC007495.1, AC007557.3, AC007637.1, AC007663.3, AC007671.1, AC007684.2, AC007728.3, AC007731.3, AC007786.2, AC007834.1, AC007849.1,
AC007879.1, AC007881.3, AC007948.1, AC007950.2, AC007998.4, AC008083.2, AC008083.3, AC008154.2, AC008277.1, AC008429.3, AC008438.2, AC008440.3, AC008522.1, AC008543.5, AC008572.1, AC008581.1, AC008592.2, AC008601.1, AC008652.1, AC008655.2, AC008662.1, AC008667.1, AC008686.1, AC008734.2, AC008735.1,
AC008735.2, AC008738.1, AC008738.2, AC008763.1, AC008764.6, AC008870.3, AC008897.2, AC008937.3, AC009041.4, AC009088.3, AC009093.4, AC009097.2, AC009119.2, AC009126.1, AC009127.1, AC009133.2, AC009133.4, AC009159.2, AC009163.7, AC009309.1, AC009403.2, AC009411.1, AC009432.1, AC009464.1, AC009468.2,
AC009480.1, AC009486.1, AC009495.3, AC009509.2, AC009509.4, AC009522.1, AC009570.1, AC009686.1, AC009803.2, AC009812.1, AC009812.3, AC009831.1, AC009961.1, AC009970.1, AC009971.1, AC009975.2, AC010082.1, AC010198.1, AC010201.1, AC010205.1, AC010271.2, AC010280.1, AC010319.3, AC010327.5, AC010333.3,
AC010336.1, AC010387.1, AC010504.1, AC010542.2, AC010632.1, AC010634.1, AC010654.1, AC010680.2, AC010719.1, AC010731.2, AC010733.2, AC010745.4, AC010761.2, AC010761.6, AC010834.1, AC010913.1, AC010969.2, AC010976.1, AC010997.3, AC011131.1, AC011243.1, AC011287.2, AC011373.1, AC011445.2, AC011466.1,
AC011468.5, AC011479.2, AC011481.1, AC011498.1, AC011518.1, AC011524.2, AC011595.2, AC011601.1, AC011700.1, AC011731.1, AC011815.1, AC011891.2, AC011899.3, AC011978.2, AC012038.2, AC012170.2, AC012213.2, AC012306.2, AC012313.7, AC012313.9, AC012317.1, AC012358.1, AC012358.3, AC012363.1, AC012368.1,
AC012409.1, AC012409.4, AC012501.2, AC012508.1, AC012615.1, AC012615.5, AC012668.2, AC013391.2, AC013394.1, AC013468.1, AC013565.3, AC013714.1, AC013726.1, AC013727.1, AC013731.1, AC015726.2, AC015795.1, AC015802.4, AC015849.2, AC015871.4, AC015878.2, AC015908.4, AC015912.1, AC015961.1, AC015967.1,
AC016027.1, AC016251.1, AC016252.1, AC016257.1, AC016396.1, AC016405.2, AC016550.3, AC016586.1, AC016588.1, AC016716.2, AC016735.1, AC016738.1, AC016822.1, AC016831.1, AC016903.1, AC017048.2, AC017076.1, AC017083.1, AC017104.3, AC017116.1, AC018521.2, AC018521.7, AC018541.1, AC018635.2, AC018653.1,
AC018926.2, AC019193.2, AC019197.1, AC019209.2, AC019270.1, AC019349.1, AC020559.1, AC020612.3, AC020656.2, AC020659.2, AC020663.2, AC020743.3, AC020910.5, AC020922.4, AC020934.2, AC020978.4, AC021016.3, AC021146.12, AC021237.1, AC022001.3, AC022007.1, AC022098.2, AC022098.4, AC022113.1, AC022140.1,
AC022154.1, AC022364.1, AC022395.1, AC022509.3, AC022509.4, AC022558.2, AC022613.2, AC023128.1, AC023158.2, AC023301.1, AC023310.4, AC023347.1, AC023394.2, AC023469.2, AC023509.3, AC023510.1, AC023669.2, AC023906.3, AC023983.2, AC024267.6, AC024575.1, AC024579.1, AC024933.1, AC025034.1, AC025048.1,
AC025162.2, AC025262.1, AC025271.3, AC025287.2, AC025437.5, AC025442.1, AC025465.1, AC025465.3, AC025465.4, AC025539.1, AC025566.1, AC025627.1, AC025754.1, AC025766.1, AC025822.2, AC025918.1, AC026191.1, AC026202.2, AC026202.3, AC026320.1, AC026458.2, AC026471.1, AC026471.4, AC026471.5, AC026523.1,
AC026583.1, AC026691.1, AC026726.1, AC026765.2, AC026780.1, AC026787.1, AC026803.2, AC027018.1, AC027228.2, AC027279.2, AC027288.1, AC027307.1, AC027335.1, AC027373.1, AC027449.1, AC027451.1, AC027601.3, AC027601.4, AC027644.3, AC027698.1, AC027763.2, AC027801.1, AC027804.1, AC034102.3, AC034195.1,
AC034206.1, AC034223.1, AC034245.1, AC036214.2, AC040896.1, AC040914.1, AC044798.1, AC048341.2, AC051619.8, AC051649.1, AC053503.5, AC055736.1, AC055811.1, AC055811.3, AC060234.1, AC060234.3, AC061961.1, AC063962.1, AC064801.1, AC064807.3, AC066595.1, AC066612.2, AC067747.1, AC067750.1, AC067817.2,
AC067930.1, AC068196.1, AC068205.2, AC068308.1, AC068385.1, AC068389.2, AC068389.3, AC068418.1, AC068473.5, AC068580.1, AC068675.1, AC068724.1, AC068790.6, AC068831.6, AC068880.3, AC068898.1, AC068985.1, AC068987.1, AC068987.2, AC069148.1, AC069213.1, AC069234.3, AC069285.2, AC072062.1, AC073046.1,
AC073263.2, AC073283.2, AC073325.1, AC073359.2, AC073389.1, AC073487.1, AC073842.1, AC073842.2, AC073964.1, AC074032.1, AC074044.1, AC074050.2, AC074286.1, AC074327.1, AC078802.1, AC078846.1, AC078850.2, AC078880.1, AC078882.1, AC078883.2, AC078922.1, AC078962.1, AC079305.1, AC079305.3, AC079322.1,
AC079384.1, AC079385.3, AC079411.1, AC079414.3, AC079447.1, AC080013.3, AC080013.5, AC080078.2, AC080188.1, AC083843.2, AC083880.1, AC084018.1, AC084036.1, AC084082.1, AC084262.1, AC084346.1, AC084357.2, AC084365.1, AC084824.3, AC084871.1, AC087235.2, AC087239.1, AC087289.5, AC087399.1, AC087430.1,
AC087477.5, AC087521.3, AC087623.3, AC087749.2, AC090044.1, AC090138.1, AC090150.2, AC090164.3, AC090181.2, AC090198.1, AC090260.1, AC090398.1, AC090503.2, AC090518.1, AC090527.3, AC090578.2, AC090607.5, AC090679.2, AC090680.1, AC090844.2, AC091185.1, AC091212.1, AC091271.1, AC091564.3, AC091588.1,
AC091820.2, AC091891.1, AC092068.1, AC092112.1, AC092140.1, AC092142.2, AC092143.2, AC092336.1, AC092435.3, AC092468.1, AC092611.2, AC092634.4, AC092652.2, AC092675.1, AC092720.1, AC092757.2, AC092794.1, AC092807.3, AC092813.1, AC092839.2, AC092941.1, AC092941.2, AC092944.1, AC092979.1, AC093025.1,
AC093249.2, AC093388.1, AC093496.1, AC093503.1, AC093512.1, AC093607.1, AC093620.1, AC093639.1, AC093725.1, AC093732.1, AC093843.1, AC096666.1, AC096677.2, AC096734.1, AC096736.2, AC097110.1, AC097358.2, AC097372.1, AC097451.1, AC097478.2, AC097478.3, AC097504.2, AC097641.2, AC097724.1, AC098614.1,
AC098820.3, AC098850.2, AC098868.1, AC098934.4, AC099343.2, AC099508.1, AC099508.2, AC099541.1, AC099542.1, AC099811.5, AC100774.1, AC100778.3, AC100791.2, AC100793.2, AC100830.2, AC100835.1, AC100839.2, AC100863.1, AC100871.2, AC103591.3, AC103702.1, AC103724.3, AC103794.1, AC103853.2, AC103858.2,
AC103876.1, AC103925.1, AC103952.1, AC103993.1, AC104072.1, AC104123.1, AC104151.1, AC104170.2, AC104187.1, AC104233.1, AC104445.1, AC104472.1, AC104506.1, AC104534.1, AC104564.4, AC104662.2, AC104695.4, AC104803.1, AC104823.1, AC104984.1, AC105020.6, AC105105.3, AC105389.1, AC105393.2, AC105460.1,
AC105935.1, AC105935.2, AC106028.2, AC106028.5, AC106037.3, AC106739.1, AC106744.2, AC106892.1, AC107294.1, AC107952.2, AC108002.1, AC108037.1, AC108102.1, AC108449.1, AC108449.3, AC108515.1, AC108517.1, AC108681.1, AC108751.4, AC109462.3, AC110285.5, AC110285.6, AC110716.1, AC110769.2, AC112220.2,
AC112236.2, AC112493.1, AC112907.3, AC113137.1, AC113146.1, AC113167.1, AC113398.2, AC114271.1, AC114550.3, AC114810.1, AC114912.1, AC114928.1, AC114956.3, AC114980.1, AC115099.1, AC116025.2, AC116036.2, AC117386.2, AC117394.2, AC117462.1, AC117569.1, AC117834.1, AC118553.1, AC118658.1, AC119427.1,
AC119677.1, AC120024.1, AC121761.2, AC122683.1, AC123595.1, AC123595.2, AC124016.2, AC124067.1, AC124067.2, AC124067.4, AC124276.1, AC124283.3, AC124861.1, AC125494.1, AC125603.1, AC126323.5, AC126323.6, AC126696.1, AC127002.2, AC127521.1, AC128687.2, AC128707.1, AC129492.2, AC130343.2, AC130415.1,
AC131956.1, AC132872.1, AC132872.2, AC133550.3, AC133794.1, AC133865.1, AC134349.1, AC134508.1, AC134772.1, AC135048.3, AC135178.4, AC135279.4, AC135507.1, AC136475.3, AC137579.1, AC137590.2, AC137630.3, AC137834.2, AC138207.4, AC138360.1, AC138646.1, AC139491.3, AC139497.1, AC139530.1, AC142472.1,
AC144450.1, AC144521.1, AC145141.2, AC145207.2, AC145285.3, AC145625.1, AC211476.2, AC233992.3, AC242426.2, AC242426.3, AC243571.2, AC243585.2, AC243965.2, AC244250.1, AC245014.3, AC245052.1, AC254629.1, AC254633.1, ACAA1, ACAA2, ACACA, ACACB, ACAD10, ACAD11, ACAD8,
ACAD9, ACADM, ACADS, ACADSB, ACADVL, ACAP2, ACAP3, ACAT1, ACBD3, ACBD4, ACBD5, ACBD7, ACCS, ACE, ACER2, ACHE, ACIN1, ACKR2, ACLY, ACO2, ACOT11, ACOT12, ACOT13, ACOT2, ACOT7,
ACOT8, ACOT9, ACOX1, ACOX2, ACOX3, ACP1, ACP2, ACP3, ACP6, ACP7, ACSF3, ACSL3, ACSL4, ACSL5, ACSL6, ACSM3, ACSS2, ACSS3, ACTB, ACTBL2, ACTG1P25, ACTL6A, ACTMAP, ACTN1, ACTN3,
ACTN4, ACTN4P1, ACTR10, ACTR1A, ACTR2, ACTR3, ACTR3C, ACTR5, ACTR6, ACTR6P1, ACTR8, ACVR1, ACVR1B, ACVR1C, ACVR2A, ACVR2B, ACVRL1, ACY3, ACYP1, ACYP2, AD000671.3, AD001527.1, ADAM10, ADAM11, ADAM12,
ADAM15, ADAM17, ADAM19, ADAM22, ADAM28, ADAM32, ADAM5, ADAM9, ADAMDEC1, ADAMTS10, ADAMTS17, ADAMTS18, ADAMTS6, ADAMTS7P4, ADAMTSL1, ADAMTSL4, ADAMTSL5, ADAP1, ADAP2, ADAR, ADARB1, ADAT1, ADAT2, ADAT3, ADCK1,
ADCY6, ADCY6-DT, ADCY7, ADCY9, ADD1, ADD3, ADD3-AS1, ADGB, ADGRA1, ADGRA3, ADGRB2, ADGRB3, ADGRE5, ADGRF1, ADGRF3, ADGRF4, ADGRG1, ADGRG4, ADGRG6, ADGRG7, ADGRL1-AS1, ADGRL2, ADGRV1, ADH1A, ADH1C,
ADH4, ADH5, ADI1, ADIPOR2, ADK, ADM, ADNP, ADNP2, ADO, ADORA2A-AS1, ADPGK, ADPRH, ADPRHL1, ADPRM, ADPRS, ADRA2A, ADRB1, ADRM1, ADSS1, AEBP2, AF015720.1, AF111167.1, AF124730.1, AF129075.2, AF129408.1,
AF230666.1, AF240627.1, AF274854.1, AFDN, AFF1, AFF4, AFF4-DT, AFG1L, AFG2A, AFG2B, AFG3L1P, AFG3L2, AFMID, AFP, AFTPH, AGA, AGAP3, AGBL2, AGBL3, AGBL4, AGBL4-AS1, AGBL5, AGBL5-AS1, AGFG1, AGFG2,
AGGF1, AGK, AGK-DT, AGKP2, AGL, AGMAT, AGMO, AGO1, AGO3, AGPAT1, AGPAT3, AGPAT5, AGPS, AGPS-DT, AGR2, AGR3, AGT, AGTRAP, AGXT, AGXT2, AHCTF1, AHCY, AHCYL1, AHCYL2, AHCYP7,
AHI1, AHI1-DT, AHNAK, AHSA1, AHSA2P, AHSG, AICDA, AIDA, AIFM1, AIFM2, AIFM3, AIMP1, AIRIM, AJAP1, AJUBA, AK4, AK5, AK9, AKAP1, AKAP1-DT, AKAP10, AKAP11, AKAP13, AKAP17A, AKAP19,
AKAP2, AKAP3, AKAP6, AKAP7, AKAP8, AKAP9, AKIP1, AKIRIN1, AKIRIN2, AKNA, AKR1A1, AKR1B10, AKR1C4, AKR1C8, AKR1D1, AKR1E2, AKR7A2, AKT1S1, AKT2, AKTIP, AL008635.1, AL008723.1, AL008723.2, AL008726.1, AL020994.1,
AL020996.1, AL020996.3, AL021578.1, AL021707.3, AL021707.5, AL021878.2, AL022067.1, AL022313.2, AL022318.1, AL022341.2, AL022724.2, AL023581.1, AL023803.3, AL023806.1, AL031274.1, AL031432.3, AL031665.2, AL031673.1, AL031714.1, AL031772.1, AL031848.2, AL031963.1, AL033381.2, AL033384.1, AL033504.1,
AL033528.2, AL034349.1, AL034548.1, AL035045.1, AL035420.3, AL035425.3, AL049597.2, AL049612.1, AL049648.1, AL049780.2, AL049794.2, AL049836.2, AL049838.1, AL049840.4, AL050338.1, AL050343.2, AL050403.2, AL078645.1, AL080251.1, AL080276.2, AL096803.4, AL110292.1, AL117332.1, AL118558.3, AL121652.1,
AL121761.1, AL121768.1, AL121790.2, AL121890.5, AL121892.1, AL121944.1, AL121970.1, AL121992.2, AL122023.1, AL122125.1, AL132712.1, AL132857.1, AL132875.2, AL133299.1, AL133304.3, AL133457.1, AL133551.1, AL135746.1, AL135878.1, AL135902.2, AL135905.1, AL135908.1, AL135999.3, AL136114.1, AL136115.2,
AL136131.3, AL136172.1, AL136298.1, AL136301.1, AL136309.4, AL136376.1, AL136439.1, AL136537.1, AL136980.1, AL136982.7, AL137003.2, AL137009.1, AL137071.1, AL137796.1, AL137802.2, AL137804.1, AL137856.1, AL138760.1, AL138762.1, AL138820.1, AL138831.1, AL138831.2, AL138900.2, AL138966.2, AL138999.1,
AL139035.1, AL139099.4, AL139120.1, AL139142.1, AL139230.1, AL139246.4, AL139246.5, AL139286.2, AL139288.1, AL139383.1, AL139407.1, AL139412.1, AL139424.1, AL157373.2, AL157400.5, AL157786.1, AL157813.1, AL157882.1, AL157904.1, AL157937.1, AL157955.1, AL158152.2, AL158196.1, AL158206.1, AL158211.3,
AL158825.2, AL158835.2, AL160286.3, AL160291.1, AL160408.2, AL161640.1, AL161668.1, AL161729.1, AL161772.1, AL161937.1, AL161938.1, AL162171.1, AL162431.1, AL162511.1, AL162582.1, AL163953.1, AL163973.3, AL352977.1, AL352984.1, AL353708.1, AL353708.3, AL353732.1, AL353801.3, AL353803.4, AL354733.2,
AL354754.1, AL354872.2, AL354892.1, AL354919.1, AL354949.1, AL355001.2, AL355075.4, AL355076.2, AL355112.1, AL355297.2, AL355303.1, AL355490.2, AL356019.1, AL356055.1, AL356133.2, AL356364.1, AL356441.1, AL356488.2, AL356652.1, AL356753.1, AL356859.1, AL357033.3, AL357078.1, AL357314.1, AL357375.1,
AL358472.4, AL358790.1, AL358933.1, AL359232.1, AL359238.1, AL359258.2, AL359378.1, AL359711.2, AL359745.1, AL359764.1, AL359915.1, AL360012.1, AL360091.3, AL360268.1, AL365273.1, AL365295.1, AL365356.4, AL365436.2, AL390066.1, AL390719.2, AL390816.1, AL391097.2, AL391704.1, AL392046.1, AL392172.1,
AL392183.1, AL442163.1, AL445193.2, AL445248.1, AL445649.1, AL449266.1, AL450322.1, AL450344.1, AL450344.2, AL450423.1, AL450469.1, AL450992.1, AL451042.1, AL451085.1, AL451137.2, AL512380.2, AL512643.1, AL513211.1, AL513320.1, AL513321.2, AL513324.1, AL583722.1, AL583805.2, AL590227.1, AL590483.1,
AL590727.1, AL590787.1, AL591030.1, AL591686.1, AL592071.1, AL592166.1, AL592295.4, AL592431.1, AL596094.1, AL596325.2, AL603840.1, AL606534.2, AL645608.1, AL645941.1, AL662844.4, AL683813.1, AL691403.2, AL691482.3, AL713923.1, AL731533.1, AL731563.2, AL731577.2, AL772202.1, AL807752.2, ALAD,
ALAS1, ALB, ALDH18A1, ALDH1A2, ALDH1A3-AS1, ALDH3A1, ALDH3A2, ALDH3B1, ALDH3B2, ALDH4A1, ALDH6A1, ALDH7A1, ALDH8A1, ALDOA, ALDOC, ALG1, ALG10, ALG10B, ALG11, ALG13, ALG14, ALG1L10P, ALG1L3P, ALG1L9P, ALG2,
ALG3, ALG5, ALG6, ALG8, ALG9, ALKBH2, ALKBH3, ALKBH3-AS1, ALKBH4, ALKBH5, ALKBH6, ALKBH7, ALMS1, ALMS1-IT1, ALOXE3, ALPI, ALPK1, ALPK2, ALPP, ALS2, AMACR, AMBN, AMD1, AMDHD1, AMDHD2,
AMER1, AMER3, AMFR, AMIGO3, AMMECR1L, AMN, AMN1, AMN1-AS1, AMOTL1, AMOTL2, AMPD3, AMPH, AMT, AMZ2, AMZ2P1, ANAPC1, ANAPC10, ANAPC13, ANAPC15, ANAPC15P2, ANAPC16, ANAPC2, ANAPC4, ANAPC5, ANGEL1,
ANGEL2, ANGPT1, ANGPTL2, ANGPTL3, ANGPTL4, ANHX, ANK2, ANK3, ANKAR, ANKDD1B, ANKEF1, ANKFY1, ANKH, ANKHD1, ANKHD1-DT, ANKHD1-EIF4EBP3, ANKIB1, ANKLE2, ANKMY1, ANKMY2, ANKRA2, ANKRD1, ANKRD11, ANKRD12, ANKRD13A,
ANKRD13B, ANKRD13C, ANKRD13C-DT, ANKRD13D, ANKRD16, ANKRD17, ANKRD17-DT, ANKRD18B, ANKRD2, ANKRD20A5P, ANKRD22, ANKRD24, ANKRD27, ANKRD28, ANKRD31, ANKRD34A, ANKRD34C-AS1, ANKRD36, ANKRD36B, ANKRD36BP2, ANKRD37, ANKRD42, ANKRD42-DT, ANKRD44, ANKRD46,
ANKRD49, ANKRD52, ANKRD54, ANKRD55, ANKRD55-AS1, ANKS1A, ANKS1B, ANKS3, ANKS4B, ANKS6, ANKZF1, ANLN, ANO10, ANO2, ANO3, ANO4, ANO6, ANO7, ANO8, ANO9, ANP32A, ANP32E, ANPEP, ANTKMT, ANTXR2,
ANXA10, ANXA13, ANXA2, ANXA3, ANXA4, ANXA5, ANXA9, AOAH, AOC1, AOPEP, AOX1, AOX2P, AP000347.2, AP000350.5, AP000355.1, AP000431.2, AP000692.2, AP000697.1, AP000755.1, AP000769.2, AP000781.1, AP000808.1, AP000855.1, AP000944.1, AP001007.3,
AP001011.1, AP001021.3, AP001062.2, AP001063.1, AP001107.2, AP001107.3, AP001107.5, AP001160.3, AP001172.1, AP001172.2, AP001178.1, AP001180.4, AP001208.1, AP001267.1, AP001267.2, AP001269.4, AP001330.4, AP001363.1, AP001363.2, AP001381.1, AP001412.1, AP001432.1, AP001437.1, AP001442.1, AP001486.2,
AP001496.2, AP001596.1, AP001604.1, AP001652.1, AP001781.1, AP001999.1, AP002358.1, AP002433.1, AP002478.2, AP002802.1, AP002892.2, AP003043.1, AP003064.2, AP003068.1, AP003419.3, AP003498.1, AP003900.1, AP004609.3, AP005137.2, AP005210.1, AP005329.3, AP005432.1, AP005432.2, AP006621.1, AP006748.1,
AP1AR, AP1B1, AP1G1, AP1M1, AP1S2, AP1S3, AP2A1, AP2A2, AP2B1, AP2S1, AP3B1, AP3D1, AP3M2, AP3S1, AP3S2, AP4B1, AP4E1, AP4M1, AP4S1, AP5M1, AP5S1, AP5Z1, APAF1, APBB1, APBB2,
APBB3, APC, APCDD1L-DT, APEH, APEX1, APEX2, APH1A, APH1B, API5, APIP, APLF, APMAP, APOA1, APOA2, APOB, APOBEC1, APOBEC3B, APOBEC4, APOC1, APOC3, APOL2, APOL5, APOLD1, APOO, APOOL,
APP, APP-DT, APPBP2, APPL1, APPL2, APRT, APTR, APTX, AQP10, AQP5, AQP5-AS1, AQP7, AQR, ARAP1, ARAP2, ARAP2-AS1, ARB2A, AREG, AREL1, ARF3, ARF4, ARF5, ARF6, ARFGAP1, ARFGAP2,
ARFGEF1, ARFGEF1-DT, ARFGEF2, ARFGEF3, ARFIP1, ARFIP2, ARFRP1, ARG2, ARGLU1, ARHGAP1, ARHGAP10, ARHGAP12, ARHGAP15, ARHGAP17, ARHGAP18, ARHGAP20, ARHGAP21, ARHGAP22, ARHGAP23, ARHGAP24, ARHGAP26, ARHGAP27, ARHGAP28, ARHGAP29, ARHGAP29-AS1,
ARHGAP31, ARHGAP32, ARHGAP4, ARHGAP42, ARHGAP45, ARHGAP5, ARHGDIA, ARHGDIB, ARHGDIG, ARHGEF1, ARHGEF10, ARHGEF10L, ARHGEF12, ARHGEF18, ARHGEF19, ARHGEF2, ARHGEF26, ARHGEF26-AS1, ARHGEF28, ARHGEF37, ARHGEF38, ARHGEF4, ARHGEF4-AS1, ARHGEF7, ARHGEF9,
ARID1A, ARID1B, ARID2, ARID3A, ARID4A, ARID4B, ARIH1, ARIH2, ARK2C, ARL1, ARL14, ARL14EP, ARL14EPP1, ARL15, ARL16, ARL2, ARL2-SNX15, ARL2BP, ARL4A, ARL4D, ARL5A, ARL5AP3, ARL5B, ARL6, ARL6IP1,
ARL6IP4, ARL6IP5, ARL6IP6, ARL8B, ARLN, ARMC1, ARMC10, ARMC2, ARMC3, ARMC5, ARMC8, ARMC9, ARMCX4, ARMH1, ARMH3, ARMH4, ARNT, ARPC1A, ARPC1B, ARPC2, ARPC3, ARPC4, ARPC4-TTLL3, ARPC5, ARPC5L,
ARPIN, ARPIN-AP3S2, ARPP19, ARPP21, ARRB1, ARRB2, ARRDC1, ARRDC3, ARRDC4, ARSB, ARSJ, ARSK, ARTN, ARV1, ASAH1, ASAH2B, ASAP1, ASAP2, ASB1, ASB16-AS1, ASB17, ASB5, ASB6, ASB7, ASB8,
ASCC1, ASCC2, ASCC3, ASCL5, ASF1A, ASF1B, ASH1L, ASH2L, ASIC1, ASL, ASMER1, ASNS, ASNSD1, ASPG, ASPH, ASPM, ASPSCR1, ASRGL1, ASS1, ASS1P11, ASTE1, ASTN1, ASTN2, ASXL1, ASXL2,
ATAD1, ATAD2, ATAD2B, ATAD3A, ATAD3B, ATAT1, ATE1, ATF1, ATF2, ATF3, ATF4, ATF5, ATF6, ATF6-DT, ATF6B, ATF7, ATF7-NPFF, ATF7IP, ATF7IP2, ATG10, ATG101, ATG12, ATG13, ATG14, ATG16L1,
ATG16L2, ATG2A, ATG3, ATG4B, ATG4C, ATG4D, ATG5, ATG7, ATG9A, ATG9B, ATIC, ATL1, ATL2, ATL3, ATM, ATMIN, ATN1, ATOSA, ATOSB, ATOX1, ATP10A, ATP10B, ATP10D, ATP11A, ATP11B,
ATP11C, ATP13A3, ATP13A4, ATP13A5, ATP1B1, ATP1B3, ATP23, ATP2A1, ATP2A1-AS1, ATP2B1, ATP2B1-AS1, ATP2B2-IT1, ATP2B4, ATP2C1, ATP5F1A, ATP5F1B, ATP5F1BP1, ATP5F1C, ATP5F1D, ATP5F1E, ATP5IF1, ATP5MC1, ATP5MC2, ATP5MC3, ATP5ME,
ATP5MF, ATP5MF-PTCD1, ATP5MG, ATP5MGP3, ATP5MJ, ATP5PB, ATP5PBP4, ATP5PF, ATP5PO, ATP6AP1, ATP6AP1-DT, ATP6V0A1, ATP6V0A2, ATP6V0A4, ATP6V0C, ATP6V0CP3, ATP6V0D1, ATP6V0D1-DT, ATP6V0E1, ATP6V1A, ATP6V1B2, ATP6V1C1, ATP6V1D, ATP6V1E1, ATP6V1G1,
ATP6V1G2, ATP6V1G2-DDX39B, ATP6V1G3, ATP6V1H, ATP7B, ATP8A1, ATP8B1, ATP8B3, ATP8B4, ATP9B, ATPAF1, ATPAF2, ATPSCKMT, ATR, ATRAID, ATRNL1, ATRX, ATXN10, ATXN1L, ATXN2, ATXN2L, ATXN7, ATXN7L1, ATXN7L3B, AUP1,
AURKA, AURKAIP1, AUTS2, AVPI1, AXDND1, AXIN1, AXIN2, AZGP1, AZI2, AZIN1, AZIN2, B2M, B3GALNT2, B3GALT4, B3GALT5, B3GALT5-AS1, B3GALT6, B3GALT9, B3GAT3, B3GLCT, B3GNT4, B3GNT5, B3GNT7, B3GNT8, B4GALNT1,
B4GALNT3, B4GALT1-AS1, B4GALT4, B4GALT5, B4GALT6, B4GALT7, B4GAT1, B4GAT1-DT, B9D1, B9D2, BAAT, BABAM2, BACC1, BACE1, BACH2, BAD, BAG4, BAG5, BAG6, BAHCC1, BAHD1, BAIAP2L2, BAK1, BAMBI, BANF1,
BANK1, BANP, BAP1, BARD1, BATF, BATF2, BAX, BAZ1A, BAZ1A-AS1, BAZ1B, BAZ2A, BAZ2B, BAZ2B-AS1, BBC3, BBIP1, BBOF1, BBOX1, BBS1, BBS2, BBS4, BBS5, BBS7, BBS9, BBX, BCAM,
BCAN, BCAN-AS2, BCAP29, BCAR1, BCAR3, BCAS1, BCAS2, BCAS3, BCAS4, BCAT1, BCAT2, BCCIP, BCDIN3D, BCKDHA, BCKDHB, BCKDK, BCL10, BCL11A, BCL11B, BCL2, BCL2L1, BCL2L11, BCL2L12, BCL2L13, BCL2L14,
BCL2L15, BCL2L2, BCL2L2-PABPN1, BCL3, BCL6, BCL7B, BCL9, BCL9L, BCLAF1, BCLAF3, BCORL1, BCR, BCS1L, BDH1, BDH2, BDKRB1, BDNF-AS, BDP1, BECN1, BEND3, BEND4, BEND6, BEST4, BET1, BET1L,
BFAR, BFSP1, BHLHE22-AS1, BHLHE40, BICD1, BICD1-AS1, BICD2, BICDL1, BICRA, BICRA-AS2, BICRAL, BIN1, BIRC2, BIRC3, BIRC5, BIRC6, BIRC7, BISPR, BIVM, BIVM-ERCC5, BKGD, BLCAP, BLK, BLM, BLMH,
BLNK, BLOC1S2, BLOC1S4, BLOC1S5, BLOC1S5-TXNDC5, BLOC1S6, BLTP1, BLTP2, BLTP3A, BLTP3B-DT, BLVRB, BLZF1, BMERB1, BMF, BMI1, BMP1, BMP10, BMP2K, BMP2K-DT, BMP4, BMP5, BMP8B, BMPR1A, BMPR2, BMS1,
BMS1P4, BMS1P4-AGAP5, BMX, BNC2, BNC2-AS1, BNIP1, BNIP2, BNIP3, BNIP3L, BNIP3P19, BNIP3P20, BNIP3P31, BNIP3P33, BNIP3P46, BNIP5, BOC, BOD1, BOD1L1, BOLA1, BOLA2B, BOLA3, BOLA3-DT, BOP1, BORA, BORCS5,
BORCS7, BORCS8, BPHL, BPIFB1, BPNT1, BPTF, BRAP, BRCA1, BRCA2, BRD1, BRD2, BRD3, BRD4, BRD7, BRD8, BRD9, BRF1, BRF2, BRI3, BRINP3, BRIX1, BRK1, BRME1, BRMS1, BRMS1L,
BROX, BRPF1, BRPF3, BRSK2, BRWD1, BRWD3, BSCL2, BSDC1, BSG, BST2, BTAF1, BTBD1, BTBD10, BTBD18, BTBD19, BTBD3, BTBD7, BTBD9, BTD, BTF3, BTF3L4, BTG1, BTG2, BTG2-DT, BTG3,
BTG3P1, BTK, BTNL12P, BTNL3, BTNL8, BTRC, BUB1B, BUB3, BUD13, BUD13-DT, BUD23, BUD31, BX284668.6, BX323046.1, BYSL, BZW1, BZW1-AS1, BZW2, C10orf143, C10orf88, C10orf88B, C10orf95-AS1, C11orf21, C11orf24, C11orf52,
C11orf58, C11orf65, C11orf68, C11orf71, C11orf86, C11orf98, C12orf42, C12orf43, C12orf57, C12orf60, C12orf74, C12orf76, C13orf42, C14orf119, C14orf180, C14orf93, C15orf40, C15orf61, C15orf62, C16orf46, C16orf95, C16orf95-DT, C17orf100, C17orf67, C17orf75,
C17orf78, C18orf32, C18orf54, C19orf33, C19orf44, C19orf47, C19orf48P, C19orf53, C1D, C1GALT1, C1GALT1C1L, C1orf105, C1orf116, C1orf159, C1orf185, C1orf21, C1orf210, C1orf220, C1orf226, C1orf53, C1orf56, C1orf74, C1QBP, C1QTNF6, C1RL,
C1RL-AS1, C22orf39, C22orf46P, C2CD2L, C2CD3, C2CD5, C2orf15, C2orf42, C2orf69, C2orf76, C2orf92, C3orf38, C3orf49, C3orf52, C3orf80, C3orf85, C4BPA, C4BPB, C4orf17, C4orf33, C4orf36, C4orf46, C4orf51, C5AR1, C5orf24,
C5orf34, C5orf47, C5orf52, C5orf58, C5orf63, C6, C6orf118, C6orf120, C6orf141, C6orf52, C6orf62, C6orf89, C7, C7orf33, C8G, C8orf34, C8orf44, C8orf58, C8orf76, C9, C9orf43, C9orf72, C9orf85, CA1, CA12,
CA2, CA5A, CA5B, CA5BP1, CA8, CA9, CAAP1, CAB39, CAB39L, CABCOCO1, CABIN1, CABLES2, CABYR, CACFD1, CACNA1A, CACNA1D, CACNA2D1, CACNA2D3, CACNA2D4, CACNB1, CACNB2, CACNB3, CACNG2, CACTIN, CACUL1,
CACYBP, CACYBPP3, CADM1, CADM2, CADPS, CADPS2, CAGE1, CALB1, CALCOCO1, CALCOCO2, CALD1, CALM1, CALM2, CALM3, CALML4, CALR, CALR3, CALU, CAMK2A, CAMK2B, CAMK2D, CAMK2N1, CAMK4, CAMKMT, CAMLG,
CAMSAP2, CAMTA1, CAMTA2, CAND1, CANT1, CANX, CAP1, CAP1P1, CAP1P2, CAP2, CAPG, CAPN10, CAPN10-DT, CAPN12, CAPN15, CAPN5, CAPN7, CAPN8, CAPN9, CAPN9-AS1, CAPNS1, CAPNS1P1, CAPRIN1, CAPRIN2, CAPS2,
CAPSL-DT, CAPZA1, CAPZA2, CARD10, CARD6, CARD8, CARD8-AS1, CARF, CARHSP1, CARHSP1-DT, CARMIL1, CARMIL3, CARS1, CARS1-AS1, CARS2, CASC11, CASC16, CASC2, CASC3, CASD1, CASKIN2, CASP10, CASP2, CASP3, CASP3P1,
CASP4, CASP5, CASP6, CASP7, CASP8, CASP8AP2, CASP9, CAST, CASTOR1, CASTOR3P, CAT, CATIP-AS1, CATSPER2P1, CATSPER2P2, CATSPERB, CATSPERD, CATSPERE, CATSPERG, CAV2, CBFA2T2, CBFA2T3, CBL, CBLB, CBLC, CBLIF,
CBLL1, CBLL1-AS1, CBLN3, CBR3-AS1, CBR4, CBX1, CBX3, CBX3P2, CBX5, CBX6, CBX7, CBX8, CC2D2A, CC2D2B, CCAR1, CCAR2, CCBE1, CCDC102B, CCDC106, CCDC107, CCDC110, CCDC112, CCDC117, CCDC12, CCDC122,
CCDC124, CCDC125, CCDC126, CCDC127, CCDC13, CCDC137, CCDC138, CCDC14, CCDC141, CCDC142, CCDC144A, CCDC144CP, CCDC146, CCDC146-AS1, CCDC148, CCDC15, CCDC150, CCDC154, CCDC157, CCDC158, CCDC159, CCDC163, CCDC167, CCDC170, CCDC171,
CCDC174, CCDC175, CCDC178, CCDC18, CCDC186, CCDC191, CCDC192, CCDC196, CCDC24, CCDC28A, CCDC28A-AS1, CCDC30, CCDC32, CCDC33, CCDC34, CCDC38, CCDC43, CCDC47, CCDC51, CCDC57, CCDC59, CCDC6, CCDC60, CCDC62, CCDC66,
CCDC68, CCDC69, CCDC7, CCDC77, CCDC82, CCDC83, CCDC85C, CCDC86, CCDC87, CCDC88A, CCDC88B, CCDC88C, CCDC9, CCDC90B, CCDC91, CCDC92, CCDC92B, CCDC93, CCDC97, CCDC9B, CCHCR1, CCK, CCL15, CCL24, CCM2,
CCN2, CCN3, CCNB1, CCNB1IP1, CCNB2, CCNC, CCND1, CCND2, CCND3, CCNDBP1, CCNE2, CCNF, CCNG1, CCNG2, CCNH, CCNI, CCNI2, CCNJ, CCNJL, CCNK, CCNL1, CCNO, CCNT1, CCNT2, CCNY,
CCP110, CCPG1, CCR3, CCS, CCSER1, CCSER2, CCT2, CCT3, CCT4, CCT6A, CCT6B, CCT6P1, CCT6P3, CCT7, CCT8, CCZ1P1, CD151, CD164, CD1A, CD24, CD247, CD27-AS1, CD2AP, CD2BP2, CD320,
CD36, CD44, CD46, CD55, CD6, CD63, CD63-AS1, CD68, CD70, CD72, CD80, CD82, CD84, CD9, CD99, CD99P1, CDADC1, CDC123, CDC14A, CDC14B, CDC16, CDC20, CDC20-DT, CDC20B, CDC25A,
CDC25B, CDC25C, CDC26, CDC27, CDC34, CDC37, CDC37L1, CDC37L1-DT, CDC40, CDC42, CDC42BPA, CDC42EP1, CDC42EP4, CDC42SE1, CDC42SE2, CDC45, CDC50A, CDC50B, CDC5L, CDC6, CDC73, CDCA2, CDCA3, CDCA4, CDCA5
